# chondrodysplasia with joint dislocations gPAPP type

Organism: Xenopus tropicalis
Source: Alliance of Genome Resources disease annotations
Evidence codes: IEA electronic annotation

An osteochondrodysplasia characterized by prenatal onset of disproportionate short stature, shortening of the limbs, joint hyperlaxity and/or dislocations, micrognathia, cleft palate, brachydactyly, short metacarpals, supernumerary carpal ossification centers and dysmorphic facial features that has material basis in homozygous or compound heterozygous mutation in the IMPAD1 gene on chromosome 8q12.

Associated genes (1):
- bpnt2 (3'(2'), 5'-bisphosphate nucleotidase 2): implicated via orthology, IEA based on BPNT2 (Hsa), Bpnt2 (Mmu)

Identifier: DOID:0112224
Synonyms: BPNT2-RELATED CONDITION; GPAPP deficiency
Parent terms: is a autosomal recessive disease; is a osteochondrodysplasia; is a Joint Instability
